Organism: Homo sapiens
Source: Enrichr library Rummagene signatures
Set type: gene sets mined from supplementary tables of open-access papers
Resource: https://rummagene.com/

Labelled up (180):
ABCA1, ABHD12B, ABHD17C, ADAMTSL4, AHSP, AK5, AKR1C1, AKR1C2, AKR1C3, AKR1C4, ALAS2, AMN, ANK1, ANKRD65, APBA2, APOC1, AREG, ASCL2, BHLHE41, BLVRB, CA1, CACNA2D4, CACNB4, CCL18, CCL3,
CCL3L1, CCL3L3, CCL4, CCL4L1, CCL4L2, CCNA1, CD52, CD84, CHCHD7, CISH, CNRIP1, CPB1, CPVL, CR1, CR1L, CRYGD, CSF1, CST7, CSTA, CYP7B1, DDX43, DEPTOR, DHRS9, DLC1, DSC2,
ECHDC2, EGR3, EMP1, EPCAM, EPS8L2, EREG, F13A1, FAM50B, FCER1A, FGF13, FGFRL1, FKBP5, FOS, FOSL2, FREM1, FZD3, GABARAPL1, GABARAPL3, GATA1, GJA1, GNPDA1, GOLM1, GPR171, GRB10, GTF2H2,
GTF2H2C, GTF2H2C_2, GYPA, GYPB, GYPE, H2AC25, HAGHL, HBA1, HBA2, HBB, HBD, HBQ1, HDC, HOXB5, HPGDS, HSD3B7, HYAL3, ICAM4, INHBA, IRS2, JDP2, JUNB, KCNE3, KCNH2, KCNK5,
KLF1, KLF2, KLF9, KRT17, KYNU, LCN6, LTBP1, MAMDC2, MAP1LC3B, MAP1LC3B2, MAP3K8, MARCKS, METRNL, MINPP1, MLC1, MS4A2, MXD1, MYL4, NECAB1, NEU4, NIBAN1, NQO2, NR4A2, NR4A3, NRG4,
OSM, PDLIM5, PDZD8, PELI1, PER1, PHLDA1, PIEZO2, PIM2, PKIG, PLIN2, PMP22, POMC, PRKAG2, RAB20, RAMAC, RAMACL, RHOV, S100A16, SACK1A, SAP30, SELENOP, SHD, SIDT1, SLC25A29, SLC26A2,
SLC40A1, SLC7A5, SMIM1, SOCS1, SOCS3, SPRY2, SPTA1, SRGN, STAT4, STXBP5, STXBP6, SYAP1, SYTL3, TFR2, TMEM45A, TMEM98, TMPRSS9, TOB1, TPSAB1, TPSB2, TSC22D3, TSPAN32, TUBB2A, UBE2C, VEGFA,
XRRA1, ZBTB16, ZCCHC12, ZCCHC18, ZDHHC2

Gene list: PMC7403890-mmc9.xlsx-Sheet1-Table S8 Up-regulated Genes FDR 0 05 Fold Change 1 5 In dysplastic-CMML Or proliferative-CMML Stem Cells With Respect To Each Other
Study: PMC7403890
